Organism: Homo sapiens
Source: Enrichr library Cancer Cell Line Encyclopedia
Set type: genes highly expressed in a cancer cell line relative to other lines
Resource: https://portals.broadinstitute.org/ccle/home

Genes (52):
- SRF (serum response factor)
- TCF15 (transcription factor 15)
- NBPF3 (NBPF member 3)
- SLC10A4 (solute carrier family 10 member 4)
- ZNF876P (zinc finger protein 876, pseudogene)
- NPAS4 (neuronal PAS domain protein 4)
- UBE4A (ubiquitination factor E4A)
- ACTG2 (actin gamma 2, smooth muscle)
- POLR3C (RNA polymerase III subunit C)
- EIF4E2 (eukaryotic translation initiation factor 4E family member 2)
- ZNF843 (zinc finger protein 843)
- ALDH1A2 (aldehyde dehydrogenase 1 family member A2)
- TNN (tenascin N)
- PALM2AKAP2 (PALM2 and AKAP2 fusion)
- ICE1 (interactor of little elongation complex ELL subunit 1)
- MEIOB (meiosis specific with OB-fold)
- UBAP2L (ubiquitin associated protein 2 like)
- MEIOC (meiosis specific with coiled-coil domain)
- NPY (neuropeptide Y)
- MRPL9 (mitochondrial ribosomal protein L9)
- ATP5MG (ATP synthase membrane subunit g)
- EMILIN2 (elastin microfibril interfacer 2)
- KMT2A (lysine methyltransferase 2A)
- MAMDC2 (MAM domain containing 2)
- ZFP57 (ZFP57 zinc finger protein)
- FBXL21P (F-box and leucine rich repeat protein 21, pseudogene)
- SPX (spexin hormone)
- MMUT (methylmalonyl-CoA mutase)
- BHMT2 (betaine--homocysteine S-methyltransferase 2)
- ENTREP2 (endosomal transmembrane epsin interactor 2)
- TRPC6 (transient receptor potential cation channel subfamily C member 6)
- MYH3 (myosin heavy chain 3)
- COLCA1 (colorectal cancer associated 1)
- RTP3 (receptor transporter protein 3)
- KMT5B (lysine methyltransferase 5B)
- QRFPR (pyroglutamylated RFamide peptide receptor)
- GSC (goosecoid homeobox)
- INTS3 (integrator complex subunit 3)
- TMEM88 (transmembrane protein 88)
- CCDC148 (coiled-coil domain containing 148)
- LOC100652768 (uncharacterized LOC100652768)
- LOC151760 (putative uncharacterized protein LOC151760)
- MGC12916 (uncharacterized protein MGC12916)
- FOXR1 (forkhead box R1)
- FAM217A (family with sequence similarity 217 member A)
- AMPH (amphiphysin)
- SNAPIN (SNAP associated protein)
- BARX1 (BARX homeobox 1)
- LOC100652787
- ADAM33 (ADAM metallopeptidase domain 33)
- TLL1 (tolloid like 1)
- NPPB (natriuretic peptide B)

Set: HOS BONE
